microRNA set: protein transport into plasma membrane raft (GO:0044861)
Species: Rattus norvegicus
Database: miEAA, GO Annotations indirect mature

microRNAs (1):
- rno-miR-145-5p
